Organism: Homo sapiens
Source: Harmonizome dataset JASPAR Predicted Human Transcription Factor Targets 2025
Set type: transcription factor
Association: target gene-transcription factor associations predicted using known transcription factor binding site motifs
Measurement: association by computational motif search

Genes (2500):
KRTAP4-4, KRTAP4-12, KRTAP4-5, KRTAP4-6, KRTAP2-2, KRTAP2-3, LINC02893, KRTAP4-3, KRTAP4-11, KRTAP4-8, H4C15, KRTAP4-2, PPAN-P2RY11, NME8, KRTAP4-1, NCOA3, GLS2, LRP8, PAH, FBXO11, KRTAP1-3, ASPHD2, BEND7, ZNF367, FRAT2,
TMEFF2, USF2, KRTAP1-1, TMEM52, FNDC10, IER5L, GDNF, SRMS, TSPYL2, ADRB1, ARV1, TTC13, KRTAP1-5, ZC3H4, MRPL41, SLC22A23, SFPQ, KCNK12, PLCXD1, GTF2IRD2B, EIF4G3, BUB1B-PAK6, ADAMTS8, ADAMTS2, SLC9A7,
UPP2, DNER, NOTCH4, LONP1, SH3RF1, H3C7, FAM120C, INKA2, KIAA2013, TSPEAR, SAE1, GUCY1A2, SETD1B, ENOPH1, HNRNPDL, CCDC71L, ZNHIT2, RHPN1, NECTIN4, ACVR1, INPP5F, LRRC73, FAM20A, CNRIP1, TENM2,
IQUB, SCYGR3, CSF2RA, SEC14L3, EIF3G, HSF5, ZNF521, THSD7A, RANBP9, H2BC4, RCAN1, NPDC1, H2AC11, PROC, TFAP4, LHFPL3, NPAS2, FAM25G, ERG28, ASTN2, SEMA3D, PLXNA3, MEMO1, ZYG11B, GNG14,
BOLA2B, PPP6C, JAKMIP2, KRTAP1-4, ECHS1, CTSF, RNF38, MAN1A2, MCTP1, NAPSA, HOXA13, P2RY8, RBMS1, EEF1D, KLHL2, PLBD1, RPS6KA3, FA2H, GPR27, CLIC4, PRKD2, KRTAP5-2, HOOK3, ITM2C, KLF14,
KCNK9, ZFP41, PRTG, CERS1, POTEB3, STK4, CORIN, CSNK2A2, KRTAP5-11, PRR20E, FGD1, NRG3, KIF19, CNIH3, NUP50, KIF1C, TACR3, SPTLC2, TMIGD2, CHST1, GOLPH3, HS3ST4, FOXF1, DDX56, EXOSC4,
ZNF101, MRPL30, MCAT, PLPBP, GFRA3, TRIM11, MOGAT1, FSIP1, MYO19, SPMIP5, SLC45A4, SLIT3, NR0B1, SLC16A2, SCO2, DENND3, SERPINA2, ANKRD44, BRICD5, CFAP97, NOVA2, POU2F1, MARK3, PXDNL, SMIM29,
ACOT7, KRT31, IL17RA, ZNF177, NEURL2, POPDC1, BCL6, NPPC, COL24A1, SLC6A8, KLF4, UBL4A, RGL2, EMX2, REEP2, ALPK3, SRPX, RPL7, HSD3B7, GAS6, MFNG, LRRC7, SP3, TNS1-AS1, B3GLCT,
CHRNA3, HS3ST6, PDE8B, YTHDF1, SDC3, USP25, CIROP, DPEP3, SLTM, PTPRN2, MOCOS, GSC2, SCARF2, PRR23A, PGAM4, CRTAC1, ST8SIA6, SRPK3, FOXD2, OTOP1, STK24, GHDC, GFY, PTH2, LEPROT,
TSPAN31, TCERG1L, MRPS23, NLGN1, DLX2, KRTAP10-3, ASMT, CAMK2A, SIGLEC11, SETD2, LCE3D, IFFO2, QTGAL, ADGRA1, ZNF70, BARHL2, DENND4B, CAMSAP3, CDK4, FBXL17, LCE3A, BLVRA, WDR5B, KIF21B, INSYN2A,
AFDN, FAM78B, TMPRSS4, KCNB2, HDAC10, ZMAT3, IGFBPL1, ZMYND15, PDSS1, KRTAP10-1, BCDIN3D, KRTAP5-7, PODNL1, ENO2, PROK2, GRSF1, BLM, TBKBP1, TMEM163, TXN2, NPTXR, ITGA5, PRLR, SOX21, GAL3ST3,
POLK, PGPEP1, APRT, RFNG, NSMCE4A, CMTM4, MINDY3, SEPSECS, EPS15, PCNX2, RAB20, UBR5, POLGARF, SLC1A5, MIF4GD, RAB12, CLDN19, AJM1, CD7, CHLSN, CLSPN, SMURF1, USP6NL, DDHD1, SLC26A8,
PKD2L1, PABPC4, MCFD2, DCTN5, DPM1, ANAPC2, SURF1, F8A3, FN3K, CRKL, KDM7A, ARPIN-AP3S2, RFX6, MMAB, SH3KBP1, SIGLEC1, CAMTA2, NANOS3, SYCP2, NAP1L1, SLC35D4, BBLN, PRDM8, FAXC, CCZ1B,
GPR135, KRT32, LPCAT1, AZIN2, RNFT2, RAB4A-AS1, FAM171A1, NPRL3, SLC25A30, METAP2, NKAIN2, AGAP1, PKN1, CCDC112, LMTK1, CLSTN1, CDH2, ALDH9A1, RORA, PHGDH, PYDC1, MED12, PELP1, PKDREJ, STK39,
TMEM165, ACAP2, GRIN2B, PLXND1, MMP28, DESI2, FGF4, CREB3L3, LIN9, OBSL1, RSPH1, ELOVL5, PLA2R1, TNFRSF18, SCGB3A1, POLR1D, SEMA3F, TRIM67, PDF, GABPB2, NT5C2, NALF2, ZDHHC12, KRT34, UVRAG,
HRAS, KRT75, GPR155, GPC2, STAG3, ZNF69, CTNNBIP1, OR10Q1, JAG2, LAG3, PSME2, NOVA1, NOTCH2NLB, LRP11, SPRR1A, KRTAP10-6, BAD, DNAJC1, TMEM121B, PYGL, PDK3, KCNQ1, FAM47E-STBD1, TVP23C-CDRT4, FLNB,
ODF4, PPP2R3B, UXT, TRPM5, STRC, FMR1NB, PNLDC1, USP48, FHOD1, MNX1, GPR37L1, WWC3, H3C13, POU2AF1, MAPK8IP3, CALML5, TBC1D2B, SH2D7, PLA2G15, PAEP, PEDS1, SLC35E1, POTEG, DLGAP3, CHDH,
DNAAF3, NFE2L2, HS6ST1, DMAP1, RTL5, RBX1, ASH2L, KIAA1549, SCNN1G, SLC30A1, HCAR2, SF3A3, OLFM3, CTSW, INSM2, ZBTB2, TRAPPC10, ARFRP1, REV3L, PEX11A, WDR93, NOL12, MYBL1, DACH1, KCTD13,
ZFP82, EOLA2, KIF9, CORO1B, DOC2B, SND1, RNF111, STON1-GTF2A1L, PDLIM7, PIP4K2A, FAM120A, KLHDC7B, DMRTC1, NOL4L, SAMTOR, GPATCH2L, BRD9, TRIP13, FCHSD2, MSN, CEACAM16, SBNO1, TSPAN32, POTEI, ENOX1,
ZNF319, ACTN4, CHST8, GNG5, ECRG4, SLC27A6, VPS72, APOO, ZNF503, CAMK2N2, DOCK3, TMEM25, TPGS1, FZD9, SEPTIN11, HS3ST5, KCNC1, ATP6V1E2, NCAM2, MEIS3, KRTAP16-1, YWHAZ, U2AF2, ATP7A, PGK1,
SNX4, NACAD, MPST, KSR1, PALB2, MIER1, DNAI4, CDPF1, PCDH10, PDE1B, STARD4, BACE2, TRIM62, SLC38A1, ODAD1, PDZRN3, PPFIA3, ADSS1, OSBPL7, PDCD2, SLC4A11, TRIM6-TRIM34, APPBP2, KLK1, OXER1,
FRMPD1, SMIM44, ZNF414, PPBP, ATP6V0A2, GOLGA2, CENPX, GABBR1, ARHGAP30, TACR1, RGPD6, ARHGEF1, CYP26A1, MOCS3, SESTD1, ATL3, IRX2, NOL9, CDCA2, TSTD1, ARHGAP9, OR6B2, SF1, FBXO32, PHLDA1,
LMBR1, ATXN2, ITGB7, GRAMD1C, MATN3, B3GAT2, KLK14, RPF1, ACP2, VARS1, PDGFA, CHD7, INTS1, BICC1, INTS15, SBF1, RTN1, UBE2Q1, FOXD1, CARD19, CARM1, PPP1R13B, OPA3, FOXO6, PTPRA,
MICU3, CKAP2L, NLRP3, CDH15, ING3, ARID3A, SLX1A, SLX1B, RNFT1-DT, CELSR1, POU3F2, UBE2Z, SIGLEC14, ZNF232, SLC33A2, H2AB2, PTK2B, KLK6, DEPDC1B, POLL, COMMD3-BMI1, BRD1, ZNF142, SOWAHC, ATRN,
KRTAP17-1, REPS1, TRIM36, DISC1, ATP13A4, CCDC154, SPOCK2, PDGFB, HOXA4, SEMA4D, KRT35, AQP12A, TYROBP, PIK3C3, CYP4F11, ANKRD36, ZFP69, NTSR1, DCAF12L2, DNAJC5, CCDC7, MSANTD1, VWA1, GRM4, CPA6,
KATNB1, NUDT14, RNF228, MTX1, FZR1, CYFIP1, AQP3, ATG16L2, ALG11, OMP, PCDHAC2, DNMT1, S1PR2, NCS1, CCDC137, ELAPOR2, MYCBP2, FZD5, SLC18A3, UCHL5, VPS36, EAF1, KCNN3, HERC4, CCL17,
TRIM35, MBOAT7, ZZEF1, HCRT, KLF16, PEMT, PTPRH, CFAP276, DNASE1L1, RIPK2, MAP4K2, TTC24, SYTL1, PCSK7, PTGES3, OSR2, MRPS22, THBD, MMACHC, AP1G1, AHNAK2, ACTR2, LGI2, LRRC56, ADD1,
AK8, FMNL3, MYBPC2, RNF170, LIN7A, COL16A1, PRR22, PDZD7, IL22, CUL3, PPP1R9B, UNC13D, IL4I1, SIGLEC8, MLLT11, HEATR9, ADNP2, PRPH2, MTUS2, NLRC5, ANGPTL8, IGFBP7, CDC42SE1, RBPMS2, SLC25A34,
CACNA2D1, CIMIP2A, FOSL1, GRK5, PPIC, DERL3, SERPINB8, NOG, NEK4, KCTD15, NQO2, PADI1, SULT1C4, PDE5A, ANKRD34B, DACT2, PEA15, LGALS3BP, CAMTA1, SIRT7, CCBE1, GAREM2, FOXQ1, TMEM132E, RIMBP3C,
RIMBP3, CCNI, TIRAP, KMT2A, KRT33A, BTBD10, COL4A1, HS2ST1, LGALS1, SCT, NXN, MRPL40, TLX3, NUBP2, NOA1, SAV1, USP32, IL15RA, ZNF280C, SLC1A2, APOB, CLCN6, AMPH, CDK5R2, SPRING1,
PIP5K1B, SUMO2, CPEB3, GARIN5A, CD93, DND1, GCGR, NMU, RRP1B, PJA1, MMP1, ADAM8, SPPL2A, VRK3, PCOLCE2, E2F6, RARRES1, CCDC166, GRID2IP, AKT3, LMNB2, GPR157, TTLL2, ERN1, TMEM245,
VTCN1, UNKL, CABP4, SCYGR6, SCYGR1, ANGPTL6, TMED8, CCDC69, SHISA2, DEAF1, SLIT2, COPS6, OBP2A, ZC4H2, ZNF260, AKR7A3, BOD1L1, SRRD, HPS4, TPSB2, MRPL33, TPK1, GET1, ATPAF1, PLPP6,
SIGIRR, MEGF9, GSTM4, ZNF860, CCN2, STARD3, PLA2G2C, ZNF574, ATP6V1H, MRM1, CSTB, RPS15, ZNF525, WASHC1, DNAJB14, LINC02762, HERPUD1, PTPN12, PLAUR, SOX3, IRF9, ISG15, ACBD3, UTP11, CD63,
CD302, SLC12A2, GBGT1, OBSCN, XRN1, PLEKHN1, ACD, SLC39A13-AS1, CCDC85C, KRTAP10-5, DTD1, RPL30, MTMR12, RRP15, HSPA14, MSANTD7, SF3B5, SLURP1, TLL2, CNNM1, TTC9C, SGSH, CD164L2, TH, KCNK17,
MMRN2, MRGPRD, GLRX3, ARHGAP35, REPS2, XPOT, HCN4, KCNIP4, FXR2, RALGPS2, ALDH2, GALR2, PSME4, FSCN2, SIK3, DGCR6L, LGALS7B, CSNK2A3, ZSCAN29, HSPA12B, ATP6V0C, SLC6A3, PIK3C2B, STAP2, HCFC1,
TGIF2-RAB5IF, EIF4A1, TMEM14A, BNIP2, MKRN1, RNF145, ZXDC, SLC26A6, CALHM1, PNMA8B, ATP11A, LSM14A, TDRD7, MCRIP2, RNF166, CTU2, ZDHHC14, CIBAR2, CRLF2, DPF3, SLC6A15, FGF3, LRRC58, PRR29, ZNF804B,
CHMP4B, PMPCA, ENTR1, CFAP99, SLC25A32, DMWD, SCRN1, GKN1, LRRC4, FAM234A, FAM193B, RINL, EXOSC6, TMEM82, INAFM2, NRAS, SLC16A11, ZNF579, ATIC, PGAM5, UVSSA, EXOC3L4, TMEM132C, RYK, EIF4EBP1,
SAMD4A, TMEM164, CMTM1, NPY4R2, SQSTM1, FBXO33, MAMSTR, CEBPG, CALY, POC1A, MYO5C, ADAMTS18, MSANTD2, FOXJ2, CEP131, CCDC51, RAB31, AGPAT2, LRP3, COG8, E2F4, TOR4A, GSPT1, PWWP2A, GMFB,
PLEKHA7, LSR, ADAMTS1, PIGM, ROCK1, DPP4, XKR4, EPB41L2, MAPRE3, CEACAM18, GOLGA6L6, GOLGA6L1, GOLGA6L24, GOLGA6L26, SAMD5, TBCB, FOXI3, NUDT3, FTHL17, ALG12, MYO1D, ERCC6, EPHA5, LBHD1, FJX1,
ALOX12B, KIF11, IDE, PPFIA2, DCPS, TENT5C, SHROOM1, ERGIC3, ELOF1, CPSF1, RPS12, SPATA2, CCDC28B, SH2D3C, MANBA, PRCD, NINJ1, CCER1, L1TD1, COLEC11, MAGI2, PUS1, UBL5, SEPTIN8, GPR26,
RNF167, KCTD12, TIAM1, SLC16A1, RPS19BP1, MTCL2, EFNB2, CAPN5, DHX34, MAGEL2, SLC39A2, RIBC2, SMC1B, SPNS1, SAPCD2, FCHO1, ATAD3B, CHSY1, KLRG2, PHOSPHO1, SURF2, PPHLN1, YAF2, FUCA2, MAN1C1,
COL18A1, NEUROG1, ADCY8, INTS8, MARCHF4, WNT10A, CNKSR3, ZXDA, OGFOD3, PPP4R3A, SIRPB2, RAB6C, KLHL34, DUSP8, LRRC26, RSL1D1, ST3GAL1, HROB, RAB10, CLEC1A, TSC22D2, ETS2, QRFPR, TERT, IL3RA,
CAPN10, SLN, DAZAP2, NLRP4, URB1, SEPTIN10, LTBP3, RAB5IF, HECW2, ZNF813, RAB3A, SORCS3, STX1A, ABR, GLG1, SLC37A3, ETF1, ACTL7B, SLC6A20, PIK3R3, FXYD2, PLVAP, PI4K2B, APOBEC3G, MEIG1,
BORA, CHPF, RNF186, ZNF670, ISL2, HUS1B, DNAH9, AURKB, ZNF761, FOXD4L6, ENTHD1, TMEM256, STAT3, KDM3B, ZNF7, TP73, WRAP73, LRRC34, ALKBH4, LRWD1, OPRD1, TMEM88, CASP8AP2, TGIF2LY, TGIF2LX,
MBTD1, MAX, CCDC92, INPP5E, GABBR2, TSPAN16, RNASEH2C, NCF1, COL27A1, STRBP, ABTB2, TTLL7, CCDC27, PRB2, ZNF362, KMT2C, SMIM10L2B, CPTP, DBH, SIGLEC5, JMJD7, JMJD7-PLA2G4B, CIART, CYP4V2, PCDHA6,
KIAA0319L, FAM117B, DNAAF11, PSMA8, FBXL18, ATP9B, F8A1, F8A2, MBD5, LHB, PTGFRN, DYNC1H1, B4GALT5, TBC1D5, TP53RK, HEXD, CUX2, FAM217B, NIBAN3, MED4, FOXI2, SOCS3, H6PD, PKIA, DHFR,
GBX2, SERPINE2, RAD23A, NPC2, RO60, SLC25A23, DGKI, ARFGEF3, VSIG10L, ZC3H7A, FGF10, GNPNAT1, ZCCHC3, ZNF496, GREB1L, PINX1, SDHAF1, FOXD4, AKR1B10, UGP2, H2BC18, BTN3A3, NIPAL2, ADNP, NUP62,
CRYGB, SHISA5, ZDHHC9, MT1G, ZNF395, GSE1, AACS, TLCD3A, CARD16, PDHX, IKZF1, PHKA2, ENG, DDIT4, ZNF281, ZNHIT1, GOLGA3, XKR6, CORT, SORL1, SLC35E3, UBE2K, KCNIP2, PRSS57, RAI2,
ZNF704, VAMP5, EMC10, ILRUN, PRAP1, PRICKLE1, TAF11L7, SERTAD1, H1-0, P2RY1, LENG9, USP9X, PANK1, PHIP, CDH4, UBE2QL1, AURKAIP1, KCNK5, GTF3C4, KRTAP10-2, TMEM125, SLC49A3, PRR3, TRIM10, FAM162A,
BAIAP2L2, GCSH, PCGF6, TAF8, PDCL, SLC25A2, VCY, LRRC45, ZBTB18, CORO7-PAM16, CNOT6L, CDKN2AIP, MC4R, ZNF699, CATSPERG, KRTAP10-11, OPRK1, PPP1R35, ZIC2, PPTC7, SEZ6, KRT33B, PNMA6E, SLC2A8, ATP7B,
SQLE, GRTP1, TBC1D9, NSUN5, OTUD6A, MAJIN, ANXA2R, MTPN, RPL32, MIA3, ACOT4, POU4F2, NDUFAB1, SCRIB, FOXB2, CPLX3, CXCL3, IFNW1, ATP6V1C2, SPG7, ANKRD11, ETNK2, SLC30A9, COA8, FSTL4,
CENATAC, XXYLT1, SLC27A1, KCNK3, PIANP, ACTR1B, MCOLN3, LACTBL1, EPS8L2, WDR53, KANSL1, CD27, UBL3, GNL1, SACK1G, ZFPM1, METTL24, RSPH10B, YWHAQ, RRP12, SLC75A1, IRS4, CHST12, PRELID2, KLHL11,
SPATA17, ACVR2A, PNN, PAX7, TPST1, CCDC88B, PDLIM4, ARAP2, KCNMA1, DUSP3, AMIGO1, DSC3, SLC22A17, LHFPL6, BAIAP2L1, CDH23, BORCS6, ZKSCAN7, IFT46, FANCA, RAB3GAP2, SNX3, MYH11, ZDHHC17, TIFA,
MTHFR, TMEM80, TBX4, POLR2B, KTI12, TLCD1, IRX1, ANO9, DHH, SP4, MICB, IDNK, SHC2, ITGB4, ZW10, LRRFIP1, PTPRU, ZNFX1, STAU1, KRT5, QPRT, NCBP2, NCBP2AS2, CCNL2, SCAF8,
ABCB10, SYT10, NBEA, OPN1MW3, MOGAT2, TGOLN2, ZNF385A, REXO1, ARL4C, EEF1AKMT4-ECE2, OLFM2, GALP, CIMIP2B, SRGAP2B, PPP1CC, NKPD1, COLEC12, SELENOV, SBDS, TMEM64, NECAB1, TTLL11, ANKRD35, ESPN, PAFAH1B1,
TBX6, SMC1A, ADORA2B, CNNM3, SCN7A, RNF19B, ARHGEF16, NPAS4, SEC63, TNNI3, CCNK, PPFIA4, FOXS1, ZNF558, MBD3L1, ZNRF3, FREM3, GAREM1, RIMS1, ARHGEF3, MLLT3, SUSD4, PMF1-BGLAP, XKR9, TEP1,
PROB1, IRF8, NKX2-4, SPIDR, HMGCLL1, VSTM2L, MBD4, NAT16, DUSP2, SLC71A1, NAAA, MAU2, KIAA0930, VDAC1, NBPF10, PLPP4, CLUL1, ABCC8, ADCY4, NUDT4B, ADAMTS7, MMP16, OTOG, CLK3, CD33,
MIER2, DPP8, NDUFC1, OTUD7B, RAD9A, RNF6, ZNF557, SLFN11, LONP2, CDK9, WDR24, DPYSL5, MFAP1, H2BW1, GLCCI1, FKBP1A, YPEL4, BEX2, AVPR1A, GCC2, ZC3H12B, KCNE5, SPMAP1, FAM53A, IL27RA,
CHRND, ZNF688, LIPT2-AS1, TNFRSF11A, ATP8A1, KRT17, ELOA2, ALK, TEX28, TKTL1, CELSR2, IL31, GSK3B, IFNL1, SYT5, PIGW, VMO1, TMEM182, SLC67A2, PPM1F, RBM48, NPIPA2, SPAG8, ABCA3, EMC4,
HP1BP3, KLHL18, WWC2, RPUSD4, SIRAL1, TSNAX, ITGB3BP, PADI2, AP1S3, HCAR3, RETREG3, CIAO1, TMEM127, AVL9, HNRNPUL2, RGS16, CARS1, OCEL1, MAZ, F5, PTP4A3, SHISA7, ANKRD10, HOMER2, FAM236C,
GHSR, CTSB, SGPP2, VGLL2, DOK5, FBXO10, CEP170B, ACTL6B, EPS15L1, NID1, SLC12A6, CELF6, KRT16, FBLIM1, CEBPA, TMEM65, FOXH1, PPP1R16A, NKAIN4, NAA25, ARFGAP1, KLHL1, CLCNKB, NIBAN2, GPX1,
DLX5, MUC5B, TRMT1L, HIBADH, GRM5, STXBP2, RNASEH2A, SIRT2, WNT11, CPVL, GNB3, PHYHIPL, LATS2, SOX11, ZNF804A, GINS1, RALGPS1, TTBK1, GPRIN3, MORN1, RANGRF, PTPRJ, TP53BP2, MAGED4, RPS17,
BLOC1S4, OR1F1, CERT1, AGTPBP1, NCALD, PLXDC2, SYNE2, DPH6, TMEM230, RLF, ZNF416, LPCAT4, ZNF672, ABHD15, DNAH2, CREB3L4, CERCAM, ZNF618, GALNT6, POU4F1, ADGRG5, CDK17, TMEM229B, KLHL6, POLR1B,
SCGB1D1, CEP120, RABGGTA, TTBK2, HHEX, IFFO1, PTBP3, FAM178B, UCN2, DGLUCY, GSTZ1, SNRPA, DOCK11, TLN2, NPLOC4, LLGL1, ICA1L, PPP2R5E, HJURP, KBTBD3, POLD4, CARD9, BMP8A, IGFL4, SIAH3,
WASL, MCM5, TRIM47, CDNF, CXCL16, DNAJC9, HAUS1, ATP5F1A, XAGE1A, WT1, RBM26, PRDM16, USP5, GLUL, OPLAH, IFT70A, NUDT5, DSE, B4GALNT4, ATP13A1, PARD6A, MAML3, SLC30A8, PLSCR1, ARHGAP23,
OPTC, NUDCD3, PPIB, ADGRF3, LDLRAD3, GTPBP8, LIMK2, HAUS4, HAGH, TMEM221, CRELD2, ATP6V1B2, ZCWPW1, MTCH2, DGKE, ADAMTSL5, GPC5, ANKRD29, WBP1, ILKAP, GAB4, GNAQ, CCNT1, QARS1, ECM1,
TRAF4, CYB5R3, TBC1D24, CCNF, RBP1, KRTAP12-4, TMEM185B, UBQLN1, NHLRC1, CAMKMT, FBLN5, VCPIP1, PCDHA4, ZNF423, DYNLL1, RERE, ZMYM2, KCNQ4, CSE1L, PRXL2B, BCL7B, KRT81, TUBG1, MITD1, ZNF138,
SLC52A2, MEGF10, GALT, CACNA1A, MTCL3, LRBA, HDAC5, PIK3R2, GSC, CDK3, EXOC8, KRT80, MEGF8, ZIC5, TMA7, CFAP298, CFAP298-TCP10L, EIF3D, EPX, SPTBN5, ZNF507, MED14, NTN3, SULF2, KAZN,
CAMK2G, LCE1E, SHMT2, LEMD2, GARIN5B, ROGDI, RND2, VAT1, SIX5, SP7, ERAP1, SCAF1, EIF2B5, ZNF425, ZNF398, ASH1L, MSTO1, LCNL1, POLI, TTLL10, AKAP10, RBFOX3, ZFTRAF1, THSD8, ZNF778,
HBEGF, RTN2, EPSTI1, RPS2, AGFG2, IPO4, ADAT2, PEX3, GOLM1, MTHFD1, PGGHG, TMEM271, ARHGEF17, CTHRC1, TMEM38A, MCF2L2, SOX18, CD164, GCH1, DUT-AS1, ZBTB11, GTPBP2, MAD2L1BP, CHIC2, ORAI1,
NAV1, SLC25A1, PDE8A, MUSTN1, COPG2, PRSS21, GDPGP1, LRRN2, KCNK7, H2AC19, EMC3, CLEC11A, PSG4, KCTD17, LRRC37A3, PTP4A2, AGGF1, NAP1L2, CGB1, HBQ1, CDC27, NFRKB, EIF2A, VIL1, CGREF1,
SRSF4, MARS1, CHORDC1, RBM8A, FAM78A, TNFAIP1, IFT20, KBTBD11, AFMID, H1-10, NGFR, PGPEP1L, GGCX, ATOH7, B4GALT7, CLIC3, TPSD1, RGS6, NUDT18, NDUFA10, NRIP3, LHX4, KRT83, DNAI2, STEAP1,
KIAA1755, ESPNL, EIF3A, SCMH1, CAMK1D, WNT4, PIP5K1C, SDR42E2, TSHZ3, CSRNP2, ALLC, ZNF501, SORT1, TUSC1, PXMP2, FBXL12, GUCA2A, CNBP, MORN3, GTF3C2, KIAA0040, DFFA, NT5C, MAP3K7, VCY1B,
SLC38A3, ANKRD18A, GNAT2, KCNH3, ING1, FXYD5, XYLT2, ELAC2, SH3BGRL, SULT2B1, TTF1, COASY, UBE2D3, GPT, TMEM238, TLCD4-RWDD3, H2AB1, EMD, MAP3K9, TFAP2C, SCML2, EZHIP, NR1D2, NEXMIF, C2CD4C,
MAPK11, DPP9, SERGEF, IL6ST-DT, SAMD1, AKAP8L, MCTS2, RTL8B, PLAAT5, TMEM106A, STPG2, ITGB2, CLCF1, ERCC5, CDC42BPA, SFR1, SIPA1, GPRIN1, TPBGL, FOXD4L4, DAAM2-AS1, RMI2, HSDL1, DNAAF1, UBE2L3,
RTL8A, PTS, KMT2B, MZT1, FGD4, MS4A12, ELMOD1, CBLN3, ENTPD2, MAGEC1, SMARCA4, MRPS34, PCMT1, BORCS8, EEIG1, BCKDK, PEX39, ARF5, DRGX, ISOC2, MRPL36, UBQLN3, MCF2L, CLN3, LRRC10B,
KARS1, ZAR1, JSRP1, SLC25A11, IHH, RIOX2, SYNPO2L, ATP6V0A1, IL23A, ZNF669, HEG1, GDPD3, PDZD2, DNTT, PKD1, ULBP2, ANKRD28, ARPC2, SLC35G5, HPCAL4, UBA2, ZNF212, ANKHD1-EIF4EBP3, ZER1, EDC4,
ZNF836, FBXO5, TMEM117, ZNF318, HMHB1, SLC12A8, PROM2, LCN12, MRPL23, KLHL20, GPR139, DNM1, CALR, STXBP5, OR2S2, NR3C2, ZNF697, PPP2R2D, USP27X, MFHAS1, CREB3L1, MYO15A, CPEB4, SPINT2, CRYGA,
PARP6, AFG3L2, RDH10, CDKN2D, NKX1-1, PHF10, ARGLU1, DIP2A, CAMSAP2, COL6A2, ABLIM1, ZSWIM1, FAM53B, FAT1, TMEM240, CH25H, KBTBD8, RING1, NID2, FOXRED2, MUC1, GIPC3, FAM131B, TARM1, WNT3A,
DNAJB12, ANKRD27, GATA2, RPRM, TMEM266, ACTC1, PCDHGA5, IGFBP5, NLRP2, LYAR, ZBTB49, MUC20, TNFRSF6B, UBE2L5, KAT2B, NUP43, GPC3, LAMTOR4, VEGFC, ACIN1, AP1S2, MXD3, ANK3, PRSS12, FZD4,
COX5A, NR1H2, CRACD, FSCN1, SLCO3A1, CAPNS1, SHE, RUNX1, TCP1, PLEKHM1, ATL2, MYH9, RAET1G, LRP5, GTF2F1, ALKAL1, FGF20, CCDC169-SOHLH2, CBFA2T2, PHETA1, MGAT4B, ACSBG2, PRRT1B, CACNA1H, CYP26C1,
NIPSNAP2, OR56A5, PLCB3, KRTAP12-2, DBN1, METTL22, HS3ST1, NPPB, MYO1E, RCAN2, FAM110A, SYDE2, MKRN3, DPY19L3, PGAP1, RUMY4, OSBPL8, CDC25C, CDY2A, ABCA2, ITPR2, STARD3NL, TMBIM6, STXBP1, GGNBP2,
DNAJB9, C1QTNF5, CPNE7, PPP1R2, GJC2, GRPEL2, CFAP251, NRG4, CDC42, NPRL2, FBXW11, EBPL, ADRA2B, POLRMT, JARID2, NR1I3, FCAMR, SIRT6, ANKRD24, KRT85, ACAD10, C6orf89, RNF208, THOC3, SEZ6L2,
PPP1CA, FREY1, RBPMS, IGLL1, TPM1, CCDC30, PTPMT1, FBN1, TYSND1, FAHD2B, KRT72, SDAD1, RPL22, TRAPPC14, CNOT6, ATAD3A, STAT5B, BRAF, TMEM131L, AASDH, TJAP1, APOBEC3F, DHRS11, CFAP73, PLXNA2,
MROH1, APMAP, PRKACG, UBXN2A, TGDS, OSBPL3, APBB1, OR10Z1, KLHL32, BCL2L14, SP8, PEX10, SYTL2, COL12A1, GSG1L, RABEPK, GPR37, PSIP1, ZBTB34, POTEC, RELCH, TEKTL1, PSMD3, ST20-MTHFS, ATP5ME,
HLF, UBTD2, KRTAP12-1, ZCCHC14, NAALADL1, ADGRB2, CXCL14, SLC37A1, RFK, EXOC3L1, RNF187, DNAH17, CST2, SMAD9, CSPG4, NOL4, DIRAS1, PTTG1, PEX5L, PDCD2L, S100A6, ARHGAP6, CASKIN1, RGS10, IRF2BP1,
RARS1, SYNPR, FTCD, ENO1, CERS6, STRN, WDR35, RDH11, JAKMIP1, TMEM192, CYB5D2, SUN5, HIRIP3, C2CD4B, TMEM44, MYADM, NFIX, MYMK, PSG6, CXXC1, TACC3, ORC4, SHPRH, LRRC20, TNFRSF12A,
FBXW7, ATAD2B, SYCE1, ZDHHC20, PTPRD, PYCR1, DHX29, ANKRD13D, MTREX, B4GALT4, ZNF57, MYB, PPM1N, ADAM19, OGDHL, HMCN2, HOXC13, TMSB4Y, SLC7A6, TKTL2, INA, ZNF786, ZNF213, NDUFAF4, TMEM8B,
COMTD1, GZF1, RWDD1, KCND1, HAND1, CBL, PM20D1, SYNGR2, IRX5, ZSWIM6, KALRN, CCNJ, KCNH1, GZMB, SOX12, DPEP2, NDST2, ARHGAP22, PIP4P2, CACNA2D2, DEXI, BPNT2, EDAR, GSDMD, PCDH17,
IRX4, RHCG, CIMAP1B, EPOP, STMN1, RAB5C, EN1, THSD7B, CCDC200, TYW1B, TSEN54, INSYN1, MCM9, SIL1, DCLRE1B, FLYWCH2, WDR70, TASP1, TMEM47, PRRT2, SULT1A1, SULT1A2, EOGT, SBK3, SLC43A1,
RNF152, VOPP1, LRRC10, KIF3C, GPR108, ARL2, SLC25A10, DLL4, KCNG2, GNPTG, DCLRE1C, IL10, KDELR2, C1D, TXNDC16, ARHGAP26, E2F2, TRAF6, RAG1, ERLN, CLDN34, CFL2, RUNX1T1, GTF2A1, KLHL12,
NME6, CD96, TNFRSF10A, NDST3, CCDC86, SERTAD2, TBC1D10C, KCTD7, MDK, MTA1, POMGNT1, CHD6, MYADML2, GOLGB1, SDC1, ADAM17, ESYT2, ITGAE, CYRIB, ACOT9, RNF7, PRR18, NDUFS3, MAP2K3, TAMALIN,
KRTAP5-4, ZNHIT3, TMEM129, FGD2, COG1, TENM4, UNC119, PTEN, PRSS36, POLN, HAUS3, NEK6, DZIP1, GLP1R, PTPDC1, TRIP10, ARHGAP45, MSI1, FRMD1, ZNF695, ATP6AP1, PIGG, ZNF721, CHKA, FANK1,
CDRT15L2, SPATA9, TECPR1, RABL6, NOD2, P2RY6, NPHS1, HCN1, SIGLEC6, ART5, CTDSP1, CD24, ANKRD40CL, PRH1, CASKIN2, EFHD1, FZD8, ANKRD39, ANKRD23, COL1A2, MATN4, ANKRD33B, COCH, PRICKLE2, TWSG1,
JDP2, FBXL6, YKT6, CPAMD8, GALNT18, NCOA1, ZNF606, BRD3, DPAGT1, RIC8A, BET1L, TRAPPC2, OFD1, RPP25, TOM1L2, TBC1D25, DDX53, MLYCD, CLTRN, IL32, TIMCC, LZTR1, TENM1, DNAAF9, GAPVD1,
GPR17, PRG2, DUS4L, COG5, DUS4L-BCAP29, OSGIN1, DIXDC1, ELANE, NRTN, CDCA5, ZFPL1, LRRC38, FBXL3, H1-2, RBP5, SPATA31E1, CIMAP2, ACKR4, ALG3, EEF1AKMT4, SOCS4, SMIM10L1, KIF2C, NUP153, UTRN,
TEPSIN, HMX1, XPO7, RAD51C, SMARCD2, CRB2, DOK7, SOD2, MOGAT3, GDI2, WHR1, GPR4, PMM1, CSF2, WIF1, BOLL, ZNF713, CLIC6, CD247, SLC23A1, WDR97, CLBA1, NDUFAF8, TUBB4A, CAMSAP1,
PSMD8, TBXT, DNASE1L2, CYP46A1, LIG4, NAPB, SHANK1, DPH7, KANSL1L, ZNF384, PUM1, ABO, SELENOF, GLT8D1, ID1, ADI1, EDARADD, RPP40, ZC3H7B, TBC1D3I, ZNF154, NAT8, SERPINB9, EFEMP1, ELAVL1,
ECI1, NFKBIB, RTF1, KL, NR4A1, RC3H1, MMGT1, P4HA1, SSH2, KCNA3, FUT3, CEP104, MUCL3, DALRD3, RNASE1, KCTD2, KCNG4, TBC1D2, SLC14A1, SLC29A1, VPS13C, RNASE7, TMEM229A, RNF214, CDK8,
MED31, GNRH2, KIF13B, LHCGR, FBXL7, ACTL10, NUP188, ABHD17A, SMPDL3B, SETD3, NKAP, IFRD2, LAMA2, LMBRD2, S100A2, PURA, PHOX2A, ZNF703, LRRC3C, ACTN1, DRC11, LRPPRC, XPNPEP2, APOBEC4, ARMCX5-GPRASP2

Gene list: TFAP4::ETV1
Link: https://jaspar.elixir.no/matrix/MA1966.2
